Term: vagina (part 3 of 3)
Species: Sus scrofa
Database: TISSUES (Jensen lab), experiments channel; confidence from 1 to 5
Description: A canal in a female mammal that leads from the uterus to the external orifice of the genital canal.
Identifier: BTO:0000243
Parent terms: is a internal female genital organ
Aspect: BrendaTissueOBO

Genes annotated directly: confidence 1, Array, continued:
OXSM, P2RY1, P3H1, P3H2, P4HA2, P4HA3, PA2G4, PABIR2, PABPC1L, PABPC4, PABPN1L, PACS1, PACSIN2, PAEP, PAF1, PAFAH1B1, PAFAH1B2, PAFAH2, PAG1, PAICS, PAK1, PALMD, PALS1, PAN2, PAN3,
PANK1, PANK2, PANK3, PANK4, PAPOLG, PAPPA, PAPSS2, PARD3B, PARG, PARK7, PARL, PARM1, PARN, PARP1, PARP11, PARP14, PARP16, PARP2, PARP3, PARP4, PARP8, PATZ1, PAXBP1, PBK, PBXIP1,
PCBD1, PCBP4, PCCA, PCCB, PCDH15, PCDH17, PCDH19, PCDH7, PCDH9, PCED1A, PCF11, PCGF2, PCIF1, PCM1, PCNX1, PCNX4, PCSK1N, PCSK5, PCSK6, PCSK7, PCYOX1, PCYT1A, PDAP1, PDCD11, PDCD1LG2,
PDCD4, PDCD5, PDCL, PDCL3, PDE10A, PDE1A, PDE3A, PDE4D, PDE6D, PDE8A, PDGFC, PDGFD, PDGFRL, PDK1, PDK3, PDLIM3, PDLIM5, PDP1, PDPK1, PDPN, PDPR, PDS5B, PDSS2, PDXK, PDZRN3,
PEA15, PEAK1, PEBP1, PECAM1, PECR, PEDS1, PEG3, PELI2, PELO, PEMT, PEPD, PERP, PES1, PEX1, PEX11A, PEX19, PEX5, PFAS, PFDN2, PFKFB3, PFKL, PFKP, PFN1, PGD, PGM1,
PGM2L1, PGP, PGR, PGRMC1, PGS1, PHACTR2, PHACTR3, PHB1, PHB2, PHC3, PHETA1, PHETA2, PHEX, PHF11, PHF12, PHF19, PHF2, PHF8, PHGDH, PHIP, PHKA1, PHKA2, PHLDA1, PHLPP1, PHRF1,
PHTF2, PHYHIPL, PI15, PI4K2A, PI4KB, PIANP, PIAS3, PIGA, PIGB, PIGC, PIGN, PIGO, PIGP, PIGT, PIGU, PIH1D1, PIK3AP1, PIK3C2B, PIK3R5, PIM1, PINX1, PIP4K2A, PIP4K2B, PIP4P1, PIP4P2,
PIP5K1A, PIP5KL1, PISD, PITPNA, PITPNB, PITPNM3, PJA1, PJA2, PKD2, PKIA, PKP4, PLA2G2C, PLA2G7, PLAC9, PLAGL1, PLAT, PLAUR, PLBD2, PLCB1, PLCD1, PLCE1, PLCG1, PLD2, PLEC, PLEKHA1,
PLEKHA3, PLEKHA5, PLEKHA6, PLEKHB2, PLEKHF1, PLEKHG2, PLEKHH2, PLEKHM1, PLEKHM2, PLEKHM3, PLEKHO1, PLEKHS1, PLIN1, PLK1, PLK2, PLK4, PLOD1, PLOD3, PLPBP, PLPP2, PLPP4, PLPP5, PLS1, PLSCR4, PLXDC1,
PLXNA1, PLXNB3, PLXNC1, PLXND1, PM20D2, PMPCB, PNOC, PNP, PNRC1, POC1B, PODXL, POFUT4, POGK, POGLUT1, POGLUT3, POGZ, POLB, POLD2, POLD3, POLDIP2, POLH, POLR1H, POLR2A, POLR2B, POLR2C,
POLR2G, POLR2H, POLR2M, POLR3A, POLR3D, POLR3GL, POLR3K, POM121C, POMT2, PON2, POP7, POPDC1, POPDC2, POPDC3, POT1, POU2F1, POU6F1, PPARD, PPARG, PPARGC1A, PPAT, PPCS, PPFIBP1, PPHLN1, PPIE,
PPIF, PPIG, PPIH, PPIL2, PPIL3, PPIL4, PPM1B, PPM1F, PPM1G, PPME1, PPP1R12B, PPP1R12C, PPP1R15A, PPP1R15B, PPP1R3C, PPP1R7, PPP1R8, PPP1R9A, PPP2R1B, PPP2R2A, PPP2R3A, PPP2R5C, PPP4R2, PPP4R3A, PPP6C,
PPP6R1, PPP6R3, PPWD1, PRAP1, PRCC, PRCP, PRDM1, PRDM4, PRDM5, PRDX3, PRDX4, PREB, PRELID3B, PREP, PREPL, PREX1, PRICKLE2, PRIMA1, PRKAA1, PRKAB2, PRKAG1, PRKAG2, PRKAR2B, PRKCA, PRKCE,
PRKCG, PRKCH, PRKD1, PRKG1, PRKRA, PRM1, PRMT1, PRMT2, PRORP, PRPF3, PRPF39, PRPF4, PRPF40A, PRPF6, PRPH, PRPS1, PRR13, PRR14L, PRR15, PRR30, PRRG1, PRRT1, PRRT3, PRSS23, PRSS36,
PRTFDC1, PRUNE1, PRXL2C, PSAT1, PSEN1, PSIP1, PSKH1, PSMA3, PSMB3, PSMB7, PSMC1, PSMC5, PSMD1, PSMD11, PSMD12, PSMD3, PSMD7, PSMD8, PSME1, PSME2, PSME4, PSMF1, PSPC1, PTBP2, PTCD3,
PTGER3, PTGES, PTGES2, PTGFRN, PTGIS, PTK7, PTN, PTOV1, PTPN1, PTPN12, PTPN21, PTPN3, PTPN4, PTPN9, PTPRA, PTPRB, PTPRD, PTPRG, PTPRK, PTRH2, PTTG1IP, PUF60, PUM2, PUM3, PUS1,
PUS10, PUS3, PUS7, PWP1, PWWP3B, PXDN, PXMP4, PYGB, PYGL, PYGO1, PYURF, QPCT, QPRT, QRICH1, QTMAN, R3HDM1, RAB11A, RAB11FIP5, RAB13, RAB15, RAB22A, RAB27B, RAB30, RAB31, RAB34,
RAB35, RAB36, RAB3D, RAB3GAP1, RAB3GAP2, RAB40B, RAB4A, RAB6A, RAB8B, RAB9A, RABAC1, RABEP1, RABGEF1, RABIF, RACGAP1, RAD18, RAD21, RAD51AP1, RAI14, RALA, RALB, RALGDS, RALY, RAMP2, RANBP10,
RANBP3, RANGAP1, RAP1GAP2, RAP2C, RAPGEF1, RAPGEF2, RAPH1, RARG, RARRES2, RARS1, RARS2, RASAL2, RASIP1, RASL12, RASSF2, RASSF8, RB1, RBAK, RBBP5, RBBP6, RBCK1, RBFOX2, RBKS, RBL1, RBL2,
RBM10, RBM15, RBM17, RBM18, RBM22, RBM24, RBM26, RBM38, RBM47, RBM48, RBM5, RBM6, RBM7, RBM8A, RBMS1, RBMS2, RBPJ, RBPMS, RBPMS2, RBSN, RC3H1, RC3H2, RCAN1, RCBTB1, RCBTB2,
RCC2, RCL1, RCN2, RCOR1, RCOR3, RCSD1, RDH11, RECK, RELCH, RELT, REM1, REPIN1, REPS1, REPS2, RER1, RERE, RERG, REST, RET, RETREG1, RETREG2, RETREG3, RETSAT, REXO2, REXO5,
RFC1, RFC2, RFC3, RFC4, RFC5, RFK, RFLNA, RFWD3, RFX1, RFX3, RGL1, RGL2, RGMA, RGPD4, RGS10, RGS16, RGS2, RGS22, RGS4, RHEB, RHNO1, RHOA, RHOB, RHOBTB1, RHOH,
RHOQ, RHOT1, RHOU, RHPN2, RIBC2, RIC1, RIC3, RIC8B, RICTOR, RIDA, RIF1, RIGI, RILPL1, RIMKLB, RIN3, RING1, RIOK3, RIPK2, RIPK3, RIT1, RLF, RLIM, RMDN1, RMI2, RMND5A,
RMP64, RNASE1, RNASEH2B, RNASET2, RNF103, RNF11, RNF111, RNF115, RNF13, RNF139, RNF144A, RNF145, RNF146, RNF150, RNF170, RNF19A, RNF2, RNF217, RNF224, RNF26, RNF41, RNF5, RNF7, RNFT2, RNGTT,
ROBO1, ROBO2, ROCK1, ROMO1, RORA, RPA1, RPA3, RPAP2, RPAP3, RPE, RPF2, RPL13A, RPL21, RPL27A, RPL3, RPL32, RPL35, RPL39, RPL7, RPLP1, RPP21, RPP30, RPP38, RPP40, RPRD1B,
RPS19, RPS2, RPS23, RPS25, RPS27, RPS6KA3, RPS6KB1, RPS6KC1, RPS7, RPS8, RRAGC, RRM2, RRP15, RRP1B, RRP9, RSC1A1, RSF1, RSL1D1, RSPRY1, RSRC2, RTCB, RTL1, RTL6, RTN4IP1, RTN4R,
RTN4RL1, RUBCN, RUFY2, RUNX1, RUNX1T1, RUNX3, RUSC2, RUVBL1, RWDD2A, RWDD4, RXFP2, RXRB, RYBP, RYR2, S100A6, S1PR2, S1PR3, SACK1A, SACM1L, SAL1, SALL1, SALL2, SAMD4B, SAMD8, SAP130,
SAP30BP, SAP30L, SARAF, SARM1, SARS1, SAV1, SBDS, SBNO1, SBNO2, SC5D, SCAF11, SCAF4, SCAF8, SCAI, SCAMP2, SCAMP3, SCAPER, SCD, SCFD1, SCFD2, SCLT1, SCLY, SCMH1, SCML1, SCML2,
SCN7A, SCN8A, SCNN1A, SCO1, SCPEP1, SCRN2, SCYL2, SDC3, SDE2, SDF2, SDF4, SDK1, SEC11A, SEC14L1, SEC22A, SEC22C, SEC23B, SEC23IP, SEC24B, SEC24C, SEC61A1, SEC61A2, SEC61B, SECISBP2L, SELENON,
SELL, SEM1, SEMA3A, SEMA3B, SEMA6A, SEMA6D, SENP3, SENP5, SEPTIN2, SEPTIN9, SERINC1, SERINC3, SERPINB1, SERPINB9, SERPINE1, SERPINE2, SERTAD3, SERTAD4, SESN3, SESTD1, SET, SETD2, SETD5, SETD7, SETDB1,
SETDB2, SETX, SF3B4, SFMBT2, SFT2D1, SFXN2, SFXN3, SFXN4, SGCA, SGCD, SGK1, SGMS1, SGO2, SGPL1, SGPP1, SGSH, SGSM1, SH2B3, SH3BGRL, SH3BGRL2, SH3BP2, SH3D19, SH3GLB1, SH3KBP1, SH3PXD2A,
SH3RF1, SH3YL1, SHANK1, SHC1, SHISA5, SHISA9, SHOC2, SHQ1, SHTN1, SIAE, SIDT2, SIGIRR, SIK3, SIKE1, SIN3A, SIPA1L1, SIX1, SKA2, SKIC2, SKIC8, SLA-11, SLA-6, SLA-DQB1, SLA2, SLAIN1,
SLC10A3, SLC10A7, SLC12A6, SLC16A1, SLC16A10, SLC16A5, SLC16A7, SLC18A2, SLC19A1, SLC1A5, SLC24A3, SLC25A1, SLC25A11, SLC25A12, SLC25A13, SLC25A17, SLC25A24, SLC25A27, SLC25A28, SLC25A29, SLC25A35, SLC25A36, SLC25A37, SLC25A38, SLC25A4,
SLC25A40, SLC25A43, SLC25A44, SLC29A3, SLC2A10, SLC2A12, SLC2A8, SLC30A1, SLC30A3, SLC30A4, SLC30A5, SLC30A7, SLC33A2, SLC34A2, SLC35A2, SLC35A5, SLC35B2, SLC35B3, SLC35B4, SLC35E3, SLC35F1, SLC35G1, SLC37A4, SLC38A12, SLC38A5,
SLC38A6, SLC38A9, SLC39A1, SLC39A14, SLC39A7, SLC39A9, SLC3A1, SLC41A1, SLC41A2, SLC41A3, SLC49A4, SLC4A3, SLC4A4, SLC4A7, SLC50A1, SLC5A9, SLC60A1, SLC61A1, SLC6A17, SLC71A1, SLC7A2, SLC7A7, SLC7A8, SLC7A9, SLC8A2,
SLC9A1, SLC9A6, SLC9A8, SLC9A9, SLCO2A1, SLCO3A1, SLIRP, SLIT2, SLIT3, SLMAP, SLPI, SMAD2, SMAD9, SMAP1, SMAP2, SMARCA1, SMARCA4, SMARCAD1, SMARCAL1, SMARCB1, SMARCC1, SMARCC2, SMARCD1, SMC1A, SMC2,
SMC4, SMC6, SMG5, SMG7, SMIM15, SMNDC1, SMO, SMPD1, SMPD4, SMS, SMU1, SMYD2, SNAP23, SNAP29, SNAPC1, SNAPC3, SND1, SNF8, SNORC, SNRK, SNRNP200, SNRNP40, SNRNP48, SNRPA, SNRPA1,
SNRPD2, SNRPG, SNTB1, SNTB2, SNW1, SNX1, SNX13, SNX14, SNX19, SNX2, SNX27, SNX29, SNX3, SNX30, SNX5, SNX7, SNX9, SOBP, SOCS3, SOCS4, SOCS5, SOCS6, SOD2, SORBS2, SORCS2,
SOS1, SOS2, SOSTDC1, SOX13, SOX17, SOX9, SP1, SP2, SP4, SPAG1, SPAG5, SPAG9, SPART, SPATA17, SPATS2, SPCS3, SPECC1L, SPG11, SPG7, SPI1, SPICE1, SPINT2, SPNS2, SPOCK2, SPOCK3,
SPON1, SPOP, SPOPL, SPP1, SPPL2A, SPPL3, SPRED2, SPRY1, SPRYD7, SPTAN1, SPTLC1, SPTLC2, SQOR, SRBD1, SRC, SRCAP, SREK1IP1, SRGAP2, SRGN, SRM, SRP54, SRP68, SRP72, SRP9, SRPRB,
SRRT, SRSF10, SRSF11, SRSF12, SRSF4, SRSF5, SRSF6, SRSF9, SS18, SSBP1, SSBP4, ssc-miR-139-5p, ssc-miR-199b-5p, ssc-miR-296-5p, ssc-miR-30a-5p, ssc-miR-455-3p, ssc-miR-769-3p, SSH1, SSH3, SSR1, SSR3, SSR4, SSRP1, SSTR5, ST3GAL2,
ST6GAL1, ST6GAL2, ST6GALNAC2, ST6GALNAC4, ST7, ST7L, STAG1, STAG2, STAM, STARD3, STARD7, STAT1, STAT2, STAT5A, STAT5B, STAU1, STBD1, STIL, STIM1, STIP1, STK17A, STK17B, STK24, STK3, STK35,
STK36, STK38, STOX2, STRADA, STRADB, STRBP, STRN4, STUB1, STUM, STX16-NPEPL1, STX18, STX2, STX7, STXBP1, STXBP3, STXBP6, STYX, SUCLA2, SUCLG1, SUCLG2, SUCO, SUDS3, SUFU, SULF1, SUN2,
SUOX, SUPT20H, SUPT3H, SUPT4H1, SUPT5H, SUPT7L, SUPV3L1, SUSD6, SVEP1, SYAP1, SYF2, SYMPK, SYNC, SYNE2, SYNE4, SYNGAP1, SYNGR1, SYNJ2, SYNM, SYPL1, SYT12, SYT9, SZT2, TAB1, TAB3,
TACSTD2, TADA1, TADA2A, TADA2B, TADA3, TAF15, TAF1B, TAF4, TAF4B, TAF5L, TAGLN2, TAL1, TANC1, TANC2, TAOK2, TAOK3, TAP1, TAPBPL, TARBP1, TARDBP, TASOR, TATDN2, TATDN3, TBC1D10A, TBC1D13,
TBC1D19, TBC1D23, TBC1D2B, TBC1D31, TBC1D5, TBC1D8B, TBC1D9, TBCK, TBL2, TBPL1, TBX3, TC2N, TCAF1, TCEA1, TCEANC, TCERG1, TCF21, TCF25, TCF7L2, TCFL5, TCHHL1, TCN2, TCTN1, TCTN3, TDG,
TDP2, TDRD3, TEAD3, TEAD4, TEK, TENM1, TENM3, TENT5A, TENT5C, TEP1, TERF1, TERF2, TERF2IP, TESK1, TET3, TEX10, TEX261, TEX264, TFAM, TFB1M, TFCP2L1, TFPI2, TFRC, TGFB2, TGFBR1,
TGFBR3, TGFBRAP1, TGM2, THAP11, THAP12, THBS2, THBS3, THG1L, THOC1, THOC6, THOC7, THRB, THSD7A, THUMPD2, THUMPD3, TIA1, TIAL1, TIMCC, TIMM21, TIMM22, TIMM50, TIMP1, TINF2, TIPARP, TIPE3,
TIPIN, TIPRL, TKT, TLCD3A, TLE4, TLK1, TLN1, TLN2, TLR2, TLR4, TM2D2, TM2D3, TM4SF1, TM4SF20, TM7SF3, TM9SF2, TMA7, TMBIM1, TMBIM4, TMC7, TMCC1, TMCC3, TMCO1, TMED3, TMED4,
TMED8, TMEFF2, TMEM106B, TMEM115, TMEM127, TMEM128, TMEM135, TMEM144, TMEM154, TMEM165, TMEM167B, TMEM170A, TMEM175, TMEM176B, TMEM181, TMEM183A, TMEM184A, TMEM184B, TMEM184C, TMEM185A, TMEM191C, TMEM203, TMEM209, TMEM214, TMEM237,
TMEM245, TMEM248, TMEM254, TMEM255A, TMEM259, TMEM26, TMEM260, TMEM263, TMEM268, TMEM278, TMEM33, TMEM39A, TMEM41A, TMEM41B, TMEM43, TMEM63B, TMEM65, TMEM67, TMEM68, TMEM87A, TMEM98, TMLHE, TMOD2, TMOD3, TMTC1,
TMTC2, TMTC3, TMTC4, TMUB1, TMX1, TMX3, TNC, TNFAIP3, TNFRSF11A, TNFRSF12A, TNFRSF18, TNFSF12, TNPO1, TNPO2, TNPO3, TNRC18, TNRC6B, TNRC6C, TNS1, TNS3, TOM1L1, TOMM34, TOMM7, TOP1, TOP2B,
TOR1AIP1, TOR3A, TOX3, TOX4, TP23, TP53, TP53BP1, TP53INP2, TP53RK, TPCN1, TPD52, TPP2, TPPP, TPPP3, TPRA1, TPX2, TRA2A, TRADD, TRAF1, TRAF3, TRAF3IP2, TRAF5, TRAK1, TRAK2, TRAM2,
TRANK1, TRAPPC2L, TRAPPC4, TRAPPC8, TRAPPC9, TRARG1, TRDMT1, TRERF1, TRHDE, TRIAP1, TRIM23, TRIM24, TRIM27, TRIM33, TRIM39, TRIM44, TRIM47, TRIM65, TRIM8, TRIM9, TRIO, TRIP11, TRIT1, TRMT10A, TRMT112,
TRMT13, TRMT2A, TRMT6, TRMT9B, TRNAU1AP, TRPC1, TRPC4, TRPM3, TRPM7, TRPS1, TRRAP, TRUB1, TSC1, TSC2, TSC22D2, TSEN15, TSHZ1, TSKU, TSLIG3A, TSNAX, TSPAN11, TSPAN13, TSPAN14, TSPAN2, TSPAN7,
TSPAN9, TSPYL2, TTBK1, TTC13, TTC14, TTC22, TTC23, TTC28, TTC3, TTC31, TTC33, TTC39A, TTC39B, TTC7B, TTC9C, TTI1, TTK, TTL, TTLL1, TTLL10, TTLL12, TTLL3, TTLL5, TTLL7, TTPAL,
TTYH3, TUB, TUBB2B, TUBB4A, TUFM, TULP4, TUT7, TVP23C, TWF1, TWF2, TXLNG, TXN2, TXNDC11, TXNL1, TXNRD1, TYMS, TYROBP, TYSND1, U2AF1L4, U2SURP, UAP1, UBA5, UBA6, UBALD1, UBALD2,
UBD, UBE2A, UBE2C, UBE2D4, UBE2N, UBE2Q1, UBE2W, UBE2Z, UBE3B, UBE3C, UBE4B, UBFD1, UBL5, UBL7, UBLCP1, UBP1, UBQLN4, UBR1, UBR2, UBR3, UBTD2, UBTF, UBXN1, UBXN2B, UBXN4,
UBXN7, UCHL3, UCHL5, UFC1, UFD1, UFL1, UFM1, UFSP2, UGCG, UGDH, UGGT1, UGGT2, UGP2, UGT1A6, UHMK1, UHRF2, UIMC1, ULK1, UMPS, UNC45B, UNC50, UNC5B, UNK, UPF3B, UPRT,
UQCC2, UQCR10, UQCRC1, UQCRFS1, UROS, USF1, USF3, USO1, USP1, USP10, USP15, USP21, USP3, USP30, USP32, USP34, USP37, USP38, USP4, USP40, USP45, USP54, USP8, USPL1, UST,
UTP11, UTP23, UTP25, UTP3, UTP4, UTS2, UVRAG, UXS1, VAC14, VAMP3, VAMP4, VANGL2, VAPA, VASH1, VASH2, VAX1, VBP1, VCAM1, VDAC2, VEGFA, VEZT, VGLL3, VGLL4, VHL, VIRMA,
VKORC1, VKORC1L1, VLDLR, VMA12, VMA21, VMP1, VNN2, VPS13A, VPS13B, VPS13D, VPS28, VPS33A, VPS35, VPS35L, VPS37A, VPS39, VPS41, VPS4A, VPS4B, VPS53, VPS54, VPS72, VRK1, VSIG10, VSIG4,
VSIR, VSTM2A, VSTM4, VTA1, VTI1A, VTN, WAPL, WARS1, WASF2, WASHC4, WASL, WBP1, WBP11, WBP1L, WDFY3, WDHD1, WDR12, WDR13, WDR19, WDR20, WDR26, WDR31, WDR35, WDR4, WDR43,
WDR47, WDR48, WDR55, WDR59, WDR6, WDR7, WDR70, WDR75, WDR86, WDTC1, WFDC2, WHR1, WIPF2, WLS, WNK1, WNK3, WNT10B, WRN, WSB2, WSCD1, WT1, WTAP, WWOX, WWP1, WWP2,
XBP1, XIAP, XK, XKR6, XPC, XPNPEP1, XPNPEP3, XPO1, XPO5, XPO6, XPO7, XPOT, XRCC5, XRN1, XRN2, YBX1, YIPF1, YIPF2, YLPM1, YPEL1, YPEL5, ZBP1, ZBTB10, ZBTB11, ZBTB22,
ZBTB33, ZBTB35, ZBTB38, ZBTB39, ZBTB41, ZBTB43, ZBTB47, ZBTB6, ZBTB7A, ZBTB7C, ZBTB8A, ZC3H12C, ZC3H13, ZC3H14, ZC3H15, ZC3H7A, ZC3HAV1, ZCCHC14, ZCCHC17, ZCCHC2, ZCCHC24, ZCCHC7, ZDHHC16, ZDHHC17, ZDHHC2,
ZDHHC20, ZDHHC3, ZDHHC9, ZEB1, ZEB2, ZFAND2B, ZFAND3, ZFAND5, ZFC3H1, ZFHX3, ZFP14, ZFP30, ZFP36L2, ZFP64, ZFPM2, ZFYVE1, ZFYVE21, ZFYVE9, ZGPAT, ZKSCAN1, ZKSCAN8, ZMIZ1, ZMIZ2, ZMPSTE24, ZMYM2,
ZMYM4, ZMYM5, ZMYND10, ZMYND8, ZNF106, ZNF134, ZNF142, ZNF146, ZNF148, ZNF217, ZNF239, ZNF24, ZNF280B, ZNF280C, ZNF281, ZNF287, ZNF292, ZNF318, ZNF326, ZNF329, ZNF362, ZNF384, ZNF398, ZNF436, ZNF445,
ZNF449, ZNF462, ZNF507, ZNF511, ZNF516, ZNF518B, ZNF565, ZNF572, ZNF606, ZNF609, ZNF618, ZNF662, ZNF664, ZNF689, ZNF70, ZNF703, ZNF706, ZNF75D, ZNF770, ZNF792, ZNF800, ZNF827, ZNF862, ZNRF2, ZNRF3,
ZRANB1, ZRANB2, ZSCAN26, ZSCAN29, ZXDC, ZYG11B, ZZEF1, ZZZ3

Genes annotated directly: confidence 2, Array (1021):
A0A286ZUD7_PIG, A0A287B6B5_PIG, A0A287BDP1_PIG, A0A5G2QKX6_PIG, ABCB7, ABCC9, ABCE1, ABCG2A, ABHD16A, ABI3BP, ABLIM1, ACLY, ACO2, ACOX1, ACSL4, ACTC1, ACTG1, ACTN1, ACTN4, ACTR10, ACTR1A, ACTR1B, ACTR2, ACTR3, ACVR1,
ADAMTS9, ADD3, ADGRA2, ADGRE5, ADGRL2, ADNP, ADRA2A, AFF4, AGER, AGPAT1, AGPS, AIDA, AIMP1, AKAP13, AKR1A1, ALG10, ALG11, AMOT, AMOTL1, ANAPC1, ANKIB1, ANKRD17, ANKRD9, ANLN, ANO6,
ANTXR1, ANTXR2, ANXA11, ANXA5, ANXA6, AP1G1, AP2M1, AP3M1, APEX1, APLP2, AR, ARCN1, ARF1, ARFGAP3, ARHGAP35, ARHGAP5, ARHGEF9, ARID2, ARL15, ARL6IP1, ARL6IP5, ARL6IP6, ARNT, ARPC2, ARPC4,
ARPC5, ARRB2, ARRDC4, ARVCF, ATAT1, ATF3, ATF4, ATF6, ATF6B, ATF7IP, ATG4A, ATN1, ATP11B, ATP13A3, ATP1A1, ATP1B1, ATP2B1, ATP2B4, ATP5F1A, ATP5F1B, ATP5IF1, ATP5MC1, ATP5MC2, ATP6V0E1, ATP8,
ATRX, ATXN1, ATXN2, ATXN3, B2M, B4GALT1, BAG2, BAZ1B, BAZ2B, BBX, BCL7C, BCLAF1, BGN, BIRC6, BMPR1A, BMPR2, BNC2, BNIP3L, BPNT2, BRAF, BRD2, BSG, BTBD7, BUB3, BZW1,
C16orf72, C1QTNF6, C5orf51, CACHD1, CACUL1, CALD1, CALM1, CALU, CAP1, CAP2, CAPN2, CAPZB, CAVIN3, CBFA2T2, CBX3, CCAR1, CCDC25, CCDC6, CCDC80, CCN1, CCNB1, CCNG1, CCNI, CCNT2, CCNY,
CCSER2, CCT3, CCT4, CD109, CD164, CD47, CD55, CD9, CDC27, CDC42, CDC42EP3, CDC45, CDC73, CDIPT, CDK4, CES3, CETN2, CFLAR, CHMP2B, CHMP4A, CHP1, CHRDL1, CITED2, CKB, CKM,
CLDND1, CLIC4, CLINT1, CLMP, CLOCK, CLTC, CLU, CMBL, CMPK1, CNGB1, CNIH4, CNN3, CNOT1, CNOT8, COL12A1, COL14A1, COL3A1, COL5A1, COL5A2, COL6A2, COPA, COPG1, COPS3, COPZ1, COPZ2,
COX6A1, COX7A2L, CPE, CPNE1, CPNE3, CPSF3, CRADD, CREB3L2, CSDE1, CSNK2A1, CSNK2A2, CSRP2, CSTB, CTDSPL, CTNNB1, CTSH, CUL1, CUL3, CXCL12, CYB5B, CYBRD1, CYLD, DAB2, DAD1, DAZAP2,
DBNDD2, DCAF7, DCN, DCTD, DCTN4, DDIT3, DDOST, DDR1, DDR2, DDX17, DDX6, DEDD, DEGS1, DEK, DES, DIAPH2, DIMT1, DIP2C, DKC1, DKK2, DLG5, DNAJA1, DNAJC10, DNAJC3, DNAJC8,
DPM1, DPY30, DPYSL2, DROSHA, DTNA, DYNC1LI2, DYNLL1, DYNLRB1, DYNLT1, DYRK1A, ECE2, ECPAS, EDNRB, EEF1B2, EFR3A, EGLN1, EI24, EIF1AY, EIF2A, EIF3H, EIF3J, EIF3K, EIF3L, EIF4A1, EIF4A2,
EIF4E, EIF4E3, EIF4EBP2, EIF4G1, EIF4G3, EIF5, EIF5A, EIF6, ELOVL5, EMC4, EMP2, EMP3, EMX2, ENAH, ENO4, ENOPH1, ENPP1, EPHA4, EPRS1, ERC1, ERCC3, ERGIC2, ERP44, ESD, ETV6,
EWSR1, EXOC1, EXOC2, EXOC4, EXOSC7, F11R, F1S4M2_PIG, FAIM2, FAM171A1, FAT3, FBLN1, FBN1, FBXL20, FBXL5, FBXO21, FBXO32, FCGRT, FDFT1, FEM1B, FGFR2, FHIP2A, FHL3, FILIP1L, FKBP10, FLNC,
FLOT1, FLRT3, FMOD, FN1, FNBP1, FNDC3B, FOXK2, FOXN3, FOXO1, FOXO3, FRAS1, FRS2, FRYL, FRZB, FTL, FUBP1, FUS, FXYD6, FYCO1, FYN, G3BP1, GAB1, GABARAP, GANAB, GATAD2B,
GDI2, GET4, GFPT1, GGN, GJA1, GLG1, GLT8D1, GLTP, GMFB, GNA12, GNA13, GNAI2, GOLGA7, GOLPH3L, GOSR1, GOT2, GPAT4, GPM6B, GSC2, GSK3B, GSTA4, GTF2A2, GTF2I, GUCY1B1, GYG1,
H1-3, H2AC21, H2AZ1, H3-3A, HACD2, HACD3, HADH, HDAC1, HDGFL3, HECTD1, HECTD2, HIF1A, HIPK1, HLA-DRA, HMBOX1, HMGCS1, HMGN4, HNRNPA2B1, HNRNPC, HNRNPDL, HNRNPF, HNRNPK, HNRNPL, HNRNPUL1, HOOK3,
HOXA10, HSD17B4, HSD17B8, HSP90AA1, HSP90B1, HSPA5, HSPB6, HSPB8, HSPD1, HSPG2, HTRA1, HUWE1, I3LBH4_PIG, IDE, IDH2, IDS, IFIT5, IGBP1, IGF1R, IGFBP5, IGFBP7, IL6ST, ILK, ILRUN, IPO5,
IQGAP1, IRAG1, IST1, ITGA1, ITGA8, ITM2B, ITM2C, ITPA, JAZF1, JCAD, JCHAIN, JMJD1C, JOSD1, JUP, KARS1, KCNJ8, KCNMA1, KCNMB1, KERA, KIDINS220, KIF2A, KIF5B, KIFBP, KIRREL1, KLF6,
KMT2A, KMT2E, KPNB1, KRT8, KRTCAP2, LAMA2-2, LAMA4, LAMB1, LAMC1, LANCL2, LAPTM4A, LAPTM4B, LARP1, LCLAT1, LDHB, LENG8, LGALS9, LGALSL, LGMN, LIMA1, LIX1L, LMAN1, LOC100127131, LOC100152536, LOC100154071,
LOC100158121-2, LOC100515554, LOC100517166, LOC100519675, LOC100621389-5, LOC100624648, LOC100624650, LOC100737113, LOC100737768, LOC100739719, LOC102164863, LOC102165761, LPCAT3, LPP, LRBA, LRP6, LRRC28, LTA4H, LUZP1, LY6G5B, MAB21L3, MACF1, MAGED1, MAL2, MAN1A2,
MAOA, MAP1B, MAP4K3, MAPK1, MAPK1IP1L, MAPRE1, MAPRE2, MAX, MBNL1, MCCC2, MCL1, MCM2, MDH1, MEA1, MEAF6, MED13, MED13L, MED28, MED6, MEF2A, MESD, METAP2, MEX3C, MGA, MGLL,
MICU2, MID1, MIR328, MKLN1, MLEC, MLF2, MMADHC, MMP2, MORF4L1, MORF4L2, MPZL1, MRPL17, MRPS10, MRPS21, MSL3, MSMO1, MSN, MSRB3, MTCL2, MTDH, MYADM, MYH11, MYL12A, MYL9, MYLK,
MYO1D, MYOF, NAA25, NACA, NAP1L1, NARS1, NAV1, NBR1, NCAM1, NCK2, NCKAP1, NCOA1, NCOA6, ND3, ND4L, NDUFB8, NDUFS4, NDUFV2, NELFCD, NEO1, NF1, NFE2L1, NFE2L2, NFIB, NIBAN1,
NICN1, NID1, NISCH, NKRF, NKTR, NOP58, NOTCH2, NPTN, NR2F2, NRAS, NSD3, NT5DC2, NTRK2, NTRK3, NUCKS1, NUDT4, NUDT7, NUFIP2, NXN, ODF2, OGA, OGN, OLFM4, OTUD5, OXA1L,
OXSR1, P4HA1, PABPC1, PABPN1, PAK2, PAPOLA, PARVA, PAX2, PBX1, PBX2, PCBP1, PCBP2, PCK1, PCLAF, PCMTD1, PCNA, PCOLCE, PDCD6IP, PDE5A, PDGFRA, PDHA1, PDIA3, PDIA4, PDIA6, PDZD8,
PFN2, PGAM1, PGAP1, PGK1, PGRMC2, PHF20L1, PHYH, PI4KA, PIAS1, PICALM, PIK3C2A, PIK3C3, PIK3R1, PKIG, PKN2, PLCB4, PLD3, PLEKHA8, PLOD2, PLP2, PLPP1, PLPP3, PLS3, PLTP, PLXNA4,
PNISR, PNRC2, POLDIP3, POLR2F, POSTN, PPA1, PPIA, PPIB, PPM1A, PPP1CB, PPP1CC, PPP1R12A, PPP1R2, PPP2CB, PPP2R1A, PPP3CA, PPP3CB, PPP4R3B, PPT1, PPT2, PRDM2, PRDX1, PRELP, PRKAR1A, PRKAR2A,
PRKCI, PRKD3, PRLR, PRMT5, PRNP, PRP4K, PRPF8, PRRC2A, PRRC2C, PRRX1, PRRX2, PRUNE2, PSAP, PSENEN, PSMA4, PSMB1, PSMB4, PSMB6, PSMD10, PSME3, PTAR1, PTBP3, PTDSS1, PTEN, PTP4A1,
PTPN11, PTPN13, PTPN14, PTPRS, PUM1, PXK, QDPR, QKI, R3HDM2, RAB10, RAB11FIP2, RAB14, RAB18, RAB1A, RAB23, RAB2A, RAB5A, RAB7A, RACK1, RAD23B, RAE1, RALBP1, RALGAPA1, RALGAPB, RAN,
RANBP1, RANBP9, RB1CC1, RBBP7, RBM39, RBMX, RDX, REEP3, REV3L, RFX7, RGS5, RHBDD2, RHOJ, RND3, RNF10, RNF149, RNF38, RNF4, RNPS1, ROCK2, ROR1, RPL10A, RPL12, RPL14, RPL19,
RPL24, RPL34, RPL36AL, RPL5, RPL6, RPN1, RPRD2, RPS12, RPS18, RPS24, RPS5, RPS6, RPS9, RPSA, RRAGA, RRAS, RRBP1, RSPO3, RTF1, RTN3, RXFP1, RYK, S100A11, SAP18, SAR1A,
SAT1, SCARA3, SCARB1, SCARB2, SCD5, SDC2, SDC4, SDCBP, SDHA, SEC23A, SEC24D, SEC31A, SEC62, SEC63, SEL1L, SELENOF, SELENOP, SEMA3C, SEMA5A, SENP1, SEPTIN11, SEPTIN5, SEPTIN7, SERBP1, SERP1,
SERPINF1, SERPINH1, SERTAD2, SETBP1, SETD3, SF3A1, SF3A3, SF3B1, SF3B3, SFRP1, SFRP2, SGCE, SH3PXD2B, SKP2, SLA-2, SLA-DMA, SLA-DQA, SLA-DRB1, SLAIN2, SLC22A17, SLC25A3, SLC25A5, SLC29A1, SLC2A3, SLC30A6,
SLC30A9, SLC31A1, SLC38A2, SLC3A2, SLC40A1, SLC44A1, SLC44A4, SLC6A8, SLC8A1, SLK, SMAD4, SMARCA2, SMARCA5, SMC3, SMIM11, SMTN, SNAI2, SNU13, SNX17, SOD1, SORBS1, SORCS1, SORT1, SP3, SPAST,
SPATA18, SPATS2L, SPCS2, SPRED1, SQLE, SREBF2, SRF, SRI, SRPK1, SRPRA, SRPX, SRRM2, SRSF1, SRSF2, SRSF3, SRSF7, SSB, ssc-miR-150, ssc-miR-181d-5p, ssc-miR-202-5p, SSPN, ST13, ST3GAL3, STAM2, STAT3,
STAU2, STOM, STRN, STT3A, STT3B, STX17, STX5, SULF2, SUMO2, SURF4, SUZ12, SVIL, SYNCRIP, SYNE1, SYNJ2BP, SYNPO2, SYTL2, SZRD1, TAB2, TACC1, TAF1, TAF2, TAF9B, TAOK1, TAX1BP1,
TBCD, TBL1XR1, TCF4, TCP1, TEAD1, TES, TET1, TET2, TFG, TGFBR2, THBS1, THOC2, THRA, THRAP3, THSD4, THY1, TIMP3, TJP1, TLR3, TM9SF3, TM9SF4, TMED10, TMED2, TMEM131, TMEM141,
TMEM231, TMEM45A, TMEM47, TMEM59, TMEM70, TMEM9B, TMSB10, TMSB4X, TMX4, TNFRSF1B, TNKS, TNKS2, TNRC6A, TOMM20, TOMM22, TOP2A, TP53INP1, TPI1, TPR, TPST1, TRA2B, TRAM1, TRAPPC6B, TRIOBP, TRIP12,
TRPC4AP, TSC22D1, TSC22D3, TSN, TSPAN1, TSPAN3, TSPYL1, TUBB, TUBG2, TUSC3, TUT4, TWSG1, TXN, TXNDC12, TXNDC15, TXNDC5, TXNIP, UBA1, UBAP2, UBAP2L, UBB, UBE2H, UBE2J1, UBE2K, UBE2L3,
UBE4A, UBN2, UBR4, UQCRC2, USP22, USP24, USP25, USP7, USP9X, UTRN, VAMP7, VAPB, VCAN, VCP, VDAC3, VEZF1, VPS26A, VPS29, VPS36, WAC, WASHC5, WDR82, WIPF1, WSB1, WWTR1,
YAP1, YBX3, YEATS2, YIPF3, YWHAG, YWHAH, YWHAQ, ZAR1, ZBTB17, ZBTB20, ZBTB44, ZDHHC6, ZFP36L1, ZHX1, ZMAT2, ZMYM3, ZMYND11, ZNF207, ZNF644, ZNF652, ZYX

Genes annotated directly: confidence 3, Array (68):
- ACTA2 (actin alpha 2, smooth muscle)
- ACTB (actin beta)
- ACTG2 (actin gamma 2, smooth muscle)
- ANXA2 (annexin A2)
- APP (amyloid beta precursor protein)
- ATP6 (ATP synthase F0 subunit 6)
- BAG6 (BAG cochaperone 6)
- CAV1 (caveolin 1)
- CCND2 (cyclin D2)
- CFL1 (cofilin 1)
- COL1A2 (collagen type I alpha 2 chain)
- COL6A1 (collagen type VI alpha 1 chain)
- COL6A3 (collagen type VI alpha 3 chain)
- COX1 (cytochrome c oxidase subunit I)
- COX2 (cytochrome c oxidase subunit II)
- COX3 (cytochrome c oxidase subunit III)
- CYTB (cytochrome b)
- DDX39B (DExD-box helicase 39B)
- EEF1A1 (eukaryotic translation elongation factor 1 alpha 1)
- EIF4H (eukaryotic translation initiation factor 4H)
- FERMT2 (FERM domain containing kindlin 2)
- FHL1 (four and a half LIM domains 1)
- FKBP1A (FKBP prolyl isomerase 1A)
- GAPDH (glyceraldehyde-3-phosphate dehydrogenase)
- GNAS (GNAS complex locus)
- GPI (glucose-6-phosphate isomerase)
- HNRNPA1 (heterogeneous nuclear ribonucleoprotein A1)
- HSP90AB1 (heat shock protein 90 alpha family class B member 1)
- HSPA8 (heat shock protein family A (Hsp70) member 8)
- IGF1 (insulin like growth factor 1)
- IGF2 (insulin like growth factor 2)
- JAK1 (Janus kinase 1)
- LAMP2 (lysosomal associated membrane protein 2)
- LUM (lumican)
- MDH2 (malate dehydrogenase 2)
- MUC13 (mucin 13, cell surface associated)
- ND1 (NADH dehydrogenase subunit 1)
- ND2 (NADH dehydrogenase subunit 2)
- ND4 (NADH dehydrogenase subunit 4)
- ND5 (NADH dehydrogenase subunit 5)
- NFAT5 (nuclear factor of activated T cells 5)
- NUDT3 (nudix hydrolase 3)
- OLA1 (Obg like ATPase 1)
- PGM5 (phosphoglucomutase 5)
- PKM (pyruvate kinase M1/2)
- PTMA (prothymosin alpha)
- RPL4 (ribosomal protein L4)
- RPL8 (ribosomal protein L8)
- RPS3 (ribosomal protein S3)
- RPS4X (ribosomal protein S4 X-linked)
- SDHB (succinate dehydrogenase complex iron sulfur subunit B)
- SON (SON DNA and RNA binding protein)
- SPARC (secreted protein acidic and cysteine rich)
- SPARCL1 (SPARC like 1)
- ssc-miR-10a-5p
- ssc-miR-499-5p
- SSR2 (signal sequence receptor subunit 2)
- TAGLN (transgelin)
- TIMP2 (TIMP metallopeptidase inhibitor 2)
- TMBIM6 (transmembrane BAX inhibitor motif containing 6)
- TPM1 (tropomyosin 1)
- TPM2 (tropomyosin 2)
- TUBA4A (tubulin alpha 4a)
- UBA3 (ubiquitin like modifier activating enzyme 3)
- VCL (vinculin)
- VIM (vimentin)
- YWHAB (tyrosine 3-monooxygenase/tryptophan 5-monooxygenase activation protein beta)
- YWHAZ (tyrosine 3-monooxygenase/tryptophan 5-monooxygenase activation protein zeta)
